GO term: ascospore wall assembly
Species: Aspergillus nidulans FGSC A4
Database: Gene Ontology annotations
Description: The aggregation, arrangement and bonding together of a set of components to form an ascospore wall. During sporulation in Ascomycota, each ascospore nucleus becomes surrounded by a specialized spore wall, formed by deposition of spore wall components in the lumenal space between the outer and inner leaflets of the prospore membrane. An example of this process is found in Saccharomyces cerevisiae.
Identifier: GO:0030476
Parent terms: is a developmental process involved in reproduction; is a spore wall assembly; is a fungal-type cell wall assembly; is a meiotic cell cycle process; part of ascospore wall biogenesis
Aspect: biological process
Evidence codes: IBA biological aspect of ancestor; IEA electronic annotation

Genes annotated directly (2):
- ANIA_04248 (EI24 domain-containing protein): involved in, IBA
- ANIA_04636 (EI24 domain-containing protein): involved in, IBA

Genes annotated directly: involved in, IEA (5):
acnA ANIA_00673 ANIA_02706 ANIA_02707 ANIA_05656
